Compounds and their targets, Probes & Drugs
Organism: Homo sapiens

PD182573: SDH1 (biochemical pActivity 5.88)
(3-Phenyl-propyl)-quinazolin-4-yl-amine: SDH1 (biochemical pActivity 6.74)
PD242643: SDHB (biochemical pActivity 5.85; cellular pActivity 5.84)
PENTHIOPYRAD: SDHC (biochemical pActivity 6.38); SDHD (biochemical pActivity 6.38)
TTT20171: SDHC (inhibitor; biochemical pActivity 8.48; cellular pActivity 5.27)
Cotransin: SEC61A1 (inhibitor)
PD096184: SECA1 (biochemical pActivity 5.05; cellular pActivity 6.0); SECA2 (biochemical pActivity 4.82)
WAY-320039: SELE (cellular pActivity 4.31); VCAM1 (cellular pActivity 4.23); ICAM1 (cellular pActivity 4.25)
ICAM-1-IN-1: SELE (cellular pActivity 8.15); ICAM1 (cellular pActivity 8.3)
A 277249: SELE (cellular pActivity 9.15); ICAM1 (cellular pActivity 9.0)
N-acetyl-alpha-neuraminic acid: SELE (inhibitor); SELP (inhibitor)
Alpha-Methyl-N-Acetyl-D-Glucosamine: SELE (inhibitor); SELP (inhibitor)
UPROLESELAN: SELE (inhibitor, antagonist; biochemical pActivity 6.05; drug target)
rivipansel: SELE (inhibitor; biochemical pActivity 5.37); SELP (binding agent, inhibitor, antagonist; drug target); SELL (inhibitor)
THIOSTREPTON: SELENOH (biochemical pActivity 4.7)
Carbomycin: SELENOH (biochemical pActivity 5.36)
SPIRAMYCIN: SELENOH (biochemical pActivity 5.36)
PD124114: SELP (biochemical pActivity 4.93); LUXP (biochemical pActivity 4.21); SELL (biochemical pActivity 4.82)
PD243192: SENP1 (biochemical pActivity 4.68)
Momordin Ic: SENP1 (biochemical pActivity 4.81)
POMOLIC ACID: SENP1 (biochemical pActivity 5.29); PTPN1 (biochemical pActivity 5.41)
Tormentic acid: SENP1 (biochemical pActivity 5.37)
PD128374: SENP1 (biochemical pActivity 5.46)
SENP1-IN-4: SENP1 (biochemical pActivity 6.29)
compound 8e [PMID: 23044371]: SENP1 (inhibitor; biochemical pActivity 5.73)
SENP2-IN-1: SENP2 (cellular pActivity 6.16); SENP1 (cellular pActivity 5.89); SENP5 (cellular pActivity 4.64)
ARN1468: SERPINA3N (cellular pActivity 5.0); PRNP (cellular pActivity 6.02)
PD007158: SERPINA6 (biochemical pActivity 5.0); ESR2 (agonist)
ALGESTONE: SERPINA6 (biochemical pActivity 6.25)
Ketogestin: SERPINA6 (biochemical pActivity 6.78)
Ardeparin: SERPINC1 (activator)
heparin: SERPINC1 (activator; biochemical pActivity 7.85)
DELPARANTAG: SERPINC1 (antagonist)
Idraparinux: SERPINC1 (biochemical pActivity 9.0); F10 (inhibitor; drug target)
N-Formylmethionine: SERPINC1 (inhibitor); MT-ND3 (inhibitor)
Sennosides: SERPINE1 (biochemical pActivity 4.29); AQP3 (inhibitor); POL (inhibitor)
AR-HO29953XX: SERPINE1 (biochemical pActivity 4.82)
Tiplaxtinin: SERPINE1 (biochemical pActivity 4.97)
T 1776Na: SERPINE1 (biochemical pActivity 5.02)
TM5275 sodium: SERPINE1 (biochemical pActivity 5.1)
